HALOPERIDOL DECANOATE
Homo sapiens, Probes & Drugs

Targets (6):
- DRD1 (dopamine receptor D1): biochemical pActivity 6.85
- DRD2 (dopamine receptor D2): inverse agonist; drug target
- DRD3 (dopamine receptor D3): cellular pActivity 8.46
- DRD4 (dopamine receptor D4): cellular pActivity 8.24
- HTR2A (5-hydroxytryptamine receptor 2A): antagonist; drug target
- KCNK2 (potassium two pore domain channel subfamily K member 2): biochemical pActivity 5.26
